Organism: Homo sapiens
Source: Probes & Drugs

Targets (16):
- PMP22 (peripheral myelin protein 22): biochemical pActivity 4.07
- ATP1B1 (ATPase Na+/K+ transporting subunit beta 1): biochemical pActivity 5.2
- KCNH2 (potassium voltage-gated channel subfamily H member 2): cellular pActivity 5.24
- ATP1B3 (ATPase Na+/K+ transporting subunit beta 3): biochemical pActivity 5.2
- ATP1A3 (ATPase Na+/K+ transporting subunit alpha 3): biochemical pActivity 5.2
- ATP1A4 (ATPase Na+/K+ transporting subunit alpha 4): biochemical pActivity 5.2
- FXYD2 (FXYD domain containing ion transport regulator 2): biochemical pActivity 5.2
- TP53 (tumor protein p53): biochemical pActivity 7.3
- GMNN (geminin DNA replication inhibitor): biochemical pActivity 6.95
- KLF5 (KLF transcription factor 5): cellular pActivity 6.78
- LMNA (lamin A/C): biochemical pActivity 6.5
- ATP1A1 (ATPase Na+/K+ transporting subunit alpha 1): biochemical pActivity 5.2
- STAT3 (signal transducer and activator of transcription 3): cellular pActivity 5.94
- ATP1B2 (ATPase Na+/K+ transporting subunit beta 2): biochemical pActivity 5.2
- AMPC: biochemical pActivity 4.6
- ATP1A2 (ATPase Na+/K+ transporting subunit alpha 2): biochemical pActivity 5.2

Compound: OUABAIN
